# Parietal epithelial cell(PEC), Glomerulus

Organism: Mus musculus
Source: CellMarker 2.0
Tissue: Glomerulus
Condition: normal

Marker genes (2):
- Cldn1 (claudin 1): experiment (PMID 32651223)
- Pax8 (paired box 8): experiment (PMID 32651223)

Cell Ontology: CL:0000066
Papers: Single-Cell Transcriptome Profiling of the Kidney Glomerulus Identifies Key Cell Types and Reactions to Injury. Journal of the American Society of Nephrology : JASN 2020 (PMID 32651223)
